Organism: Homo sapiens
Source: miEAA, miRPathDB WikiPathways mature

microRNAs (61):
- hsa-miR-708-5p
- hsa-miR-200b-3p
- hsa-miR-638
- hsa-miR-296-5p
- hsa-miR-505-3p
- hsa-miR-3173-5p
- hsa-miR-1256
- hsa-miR-34c-3p
- hsa-miR-30a-5p
- hsa-miR-132-5p
- hsa-miR-449a
- hsa-miR-429
- hsa-miR-499b-3p
- hsa-miR-93-5p
- hsa-miR-200c-3p
- hsa-miR-34a-5p
- hsa-miR-206
- hsa-miR-4766-3p
- hsa-miR-21-5p
- hsa-miR-126-3p
- hsa-miR-3074-5p
- hsa-miR-6797-3p
- hsa-miR-216a-5p
- hsa-miR-22-3p
- hsa-miR-154-5p
- hsa-miR-27a-3p
- hsa-miR-6799-3p
- hsa-miR-499a-3p
- hsa-miR-34c-5p
- hsa-miR-20a-5p
- hsa-miR-3686
- hsa-miR-486-5p
- hsa-miR-203a-3p
- hsa-miR-892b
- hsa-miR-141-3p
- hsa-miR-29b-3p
- hsa-miR-497-5p
- hsa-miR-17-5p
- hsa-miR-425-3p
- hsa-miR-146a-5p
- hsa-miR-574-3p
- hsa-miR-140-5p
- hsa-miR-30b-5p
- hsa-miR-452-5p
- hsa-miR-200a-3p
- hsa-miR-34a-3p
- hsa-miR-5089-3p
- hsa-miR-6076
- hsa-miR-27b-3p
- hsa-miR-106a-5p
- hsa-miR-187-3p
- hsa-miR-101-3p
- hsa-miR-26a-5p
- hsa-miR-30c-5p
- hsa-miR-182-5p
- hsa-miR-4704-3p
- hsa-miR-144-3p
- hsa-miR-181a-5p
- hsa-miR-145-5p
- hsa-miR-199a-5p
- hsa-miR-4529-3p

microRNA set: Endoderm Differentiation
